adrenal gland cancer cell
Homo sapiens, Harmonizome dataset TISSUES Curated Tissue Protein Expression Evidence Scores

Adrenal gland cancers are rare cancers occuring in the endocrine tissue of the adrenals. They are characterized by overproduction of adrenal gland hormones. (BRENDA Tissue and Enzyme Source Ontology, BTO_0000592)

Set type: tissue
Association: protein-tissue associations by integrating evidence from manual literature curation
Measurement: association by literature curation

Genes (41):
ACTR6, ADM, AK3, AS3MT, BACE2, BCL2L13, CALCA, CALCB, CCDC90B, CHMP4A, CIAPIN1, CYP20A1, DCTPP1, DDC, EIF2A, ERGIC2, GCH1, GTF3C6, HDAC8, ITFG1, JKAMP, LMBRD1, LRMDA, MAP1LC3B, MRPL16,
MRPL51, MS4A6A, NDUFA13, NIT2, PPP2CB, PSME3IP1, RAB31, RPS11, RPS18, RPS7, SLC18A1, SOSTDC1, TATDN1, TIMM10B, VIP, VPS35
